Takayasu's arteritis
Homo sapiens, Alliance of Genome Resources disease annotations

A vasculitis that involves inflammation of the aorta that carries blood from the heart to the rest of the body.

Identifier: DOID:2508
Synonyms: aortic arch arteritis; aortitis syndrome; idiopathic aortitis; pulseless disease; Takayasu's disease; Takayasu arteritis
Parent terms: is a Aortic Arch Syndromes; is a Arteritis; is a vascular skin disease
Evidence codes: IAGP association of genotype and phenotype; IDA direct assay; IEP expression pattern

Associated genes (8):
- HLA-B (major histocompatibility complex, class I, B): implicated, IAGP PMID:17428358
- MMP3 (matrix metallopeptidase 3): marker, IEP PMID:23100088
- IL2 (interleukin 2): implicated, IDA PMID:2574087; IAGP PMID:17002904
- HLA-DRB1 (major histocompatibility complex, class II, DR beta 1): implicated, IAGP PMID:17428358
- HLA-A (major histocompatibility complex, class I, A): implicated, IAGP PMID:17428358
- MLX (MAX dimerization protein MLX): implicated, IAGP PMID:23830516; IAGP PMID:30354298
- AGER (advanced glycosylation end-product specific receptor): marker, IEP PMID:20579752
- MMP9 (matrix metallopeptidase 9): marker, IEP PMID:23100088
